Organism: Rattus norvegicus
Source: DrugCentral

Targets (11):
- Grin3b (glutamate ionotropic receptor NMDA type subunit 3B): pIC50 5.92; ion channel
- Grin2c (glutamate ionotropic receptor NMDA type subunit 2C): pIC50 5.92; ion channel
- Oprk1 (opioid receptor, kappa 1): pEC50 9.15; gpcr
- Grin3a (glutamate ionotropic receptor NMDA type subunit 3A): pIC50 5.92; ion channel
- Grin2d (glutamate ionotropic receptor NMDA type subunit 2D): pIC50 5.92; ion channel
- Grin1 (glutamate ionotropic receptor NMDA type subunit 1): pIC50 5.92; ion channel
- Grin2a (glutamate ionotropic receptor NMDA type subunit 2A): pIC50 5.92; ion channel
- Oprd1 (opioid receptor, delta 1): pEC50 9.15; gpcr
- Sigmar1 (sigma non-opioid intracellular receptor 1): pEC50 9.15; gpcr
- Grin2b (glutamate ionotropic receptor NMDA type subunit 2B): pIC50 5.92; ion channel
- Oprm1 (opioid receptor, mu 1): pEC50 9.15; gpcr

Compound: levorphanol
